Thoracic kyphoscoliosis
Homo sapiens, Human Phenotype Ontology gene annotations

Identifier: HP:0005659
Parent terms: is a Thoracic scoliosis

Genes with this phenotype in their diseases (12):
- ADGRG6 (adhesion G protein-coupled receptor G6): lethal congenital contracture syndrome 9 (OMIM:616503, 1/4)
- DES (desmin): Desminopathy (ORPHA:98909, occasional)
- IARS2 (isoleucyl-tRNA synthetase 2, mitochondrial): Cataract-growth hormone deficiency-sensory neuropathy-sensorineural hearing loss-skeletal dysplasia syndrome (ORPHA:436174, very frequent)
- ITCH (itchy E3 ubiquitin protein ligase): syndromic multisystem autoimmune disease due to ITCH deficiency (OMIM:613385, 1/1)
- LMNA (lamin A/C): Restrictive dermopathy (ORPHA:1662, occasional)
- NKX3-2 (NK3 homeobox 2): spondylo-megaepiphyseal-metaphyseal dysplasia (OMIM:613330, 1/3)
- PCGF2 (polycomb group ring finger 2): turnpenny-fry syndrome (OMIM:618371)
- PLOD1 (procollagen-lysine,2-oxoglutarate 5-dioxygenase 1): Kyphoscoliotic Ehlers-Danlos syndrome due to lysyl hydroxylase 1 deficiency (ORPHA:1900, very frequent)
- PYCR2 (pyrroline-5-carboxylate reductase 2): PYCR2-related microcephaly-progressive leukoencephalopathy (ORPHA:481152, occasional)
- SOX5 (SRY-box transcription factor 5): Developmental and speech delay due to SOX5 deficiency (ORPHA:313892, frequent)
- SPRTN (SprT-like N-terminal domain): progeroid features-hepatocellular carcinoma predisposition syndrome (OMIM:616200)
- ZMPSTE24 (zinc metallopeptidase STE24): Restrictive dermopathy (ORPHA:1662, occasional)
